GO term: N-acylglucosamine 2-epimerase activity
Species: Mus musculus
Database: Gene Ontology annotations
Description: Catalysis of the reaction: N-acyl-D-glucosamine = N-acyl-D-mannosamine.
Identifier: GO:0050121
Parent terms: is a racemase and epimerase activity, acting on carbohydrates and derivatives
Aspect: molecular function
Evidence codes: IBA biological aspect of ancestor; IDA direct assay; IEA electronic annotation; IMP mutant phenotype; ISO sequence orthology

Genes annotated directly (1):
- Renbp (renin binding protein): enables, IMP PMID:10809771; IDA PMID:22692205; IEA; IBA; 1 more
